regulation of response to wounding
Homo sapiens, Gene Ontology annotations

Any process that modulates the frequency, rate or extent of response to wounding.

Identifier: GO:1903034
Synonyms: regulation of physiological response to wounding
Parent terms: is a regulation of response to stress
Regulates: regulates response to wounding
Child terms with annotated genes: regulation of axon regeneration (21); regulation of wound healing (135); regulation of inflammatory response to wounding (14); negative regulation of response to wounding (87); positive regulation of response to wounding (78)
Aspect: biological process
Evidence codes: IEA electronic annotation; ISS sequence or structural similarity

Genes annotated directly (1):
- IL10 (interleukin 10): involved in, ISS; IEA

Further genes annotated to more specific terms (165):
ABHD17A, ACTG1, ADAMTS18, ADRA2A, ADTRP, AJAP1, ALOX12, ALOX5, ANO6, ANXA1, APCS, APOE, APOH, ARFGEF1, C1QTNF1, CADM4, CASK, CAV1, CCN4, CD109, CD24, CD36, CD9, CEACAM1, CERS2,
CLASP1, CLASP2, CLDN1, CLDN3, CLDN4, CLEC7A, CNTF, CPB2, CRK, DDR2, DMTN, DSC2, DSG2, DUOX1, DUOX2, EDN1, EMILIN1, EMILIN2, ENPP4, EPHA4, EPHB2, EPPK1, EXTL3, F11, F12,
F2, F2R, F2RL1, F3, F7, FAP, FERMT1, FERMT2, FGA, FGB, FGF2, FGG, FIGNL2, FOXA2, FOXC2, GIT1, GP1BA, GRN, HBEGF, HMGB1, HPSE, HRAS, HRG, HTN1, HTN3,
IL17A, IL33, INPP5F, INSL3, ITGB1, KANK1, KIAA0319, KLKB1, KNG1, KREMEN1, KRT1, MDK, MIR1298, MIR15B, MIR200B, MIR21, MIR221, MIR222, MIR29A, MIR34A, MIR431, MIR451A, MMRN1, MTOR, MYLK,
MYOZ1, NFE2L2, NOS3, OCLN, OPN5, PDGFA, PDGFB, PDGFRA, PF4, PHLDB2, PLAT, PLAU, PLAUR, PLG, PRDX2, PRKCD, PRKCE, PRKG1, PROC, PTEN, PTK2, PTN, PTPN6, PTPRS, PUM2,
REG3A, REG3G, RGMA, RREB1, RTCA, RTN4R, RTN4RL1, SCARF1, SERPINB2, SERPINC1, SERPINE1, SERPINE2, SERPINF2, SH2B3, SIGLEC10, SLC12A2, SMAD3, SMOC2, SPP1, SRSF6, ST3GAL4, STAT3, STK24, TBXA2R, TFPI,
THBD, THBS1, TINCR, TMEM97, TMX1, TNF, TNFAIP3, TNFRSF12A, TSPAN8, USF1, VEGFB, VIL1, VTN, WNT4, XBP1
